# response to nitric oxide

Organism: Homo sapiens
Source: Harmonizome dataset GO Biological Process Annotations 2015
Set type: biological process

Any process that results in a change in state or activity of a cell or an organism (in terms of movement, secretion, enzyme production, gene expression, etc.) as a result of a nitric oxide stimulus. (Gene Ontology, GO_0071731)

Genes (14):
- THBS1 (thrombospondin 1)
- MMP3 (matrix metallopeptidase 3)
- TRAF2 (TNF receptor associated factor 2)
- CCR7 (C-C motif chemokine receptor 7)
- SFTPC (surfactant protein C)
- DPEP1 (dipeptidase 1)
- MAPK8 (mitogen-activated protein kinase 8)
- KCNC2 (potassium voltage-gated channel subfamily C member 2)
- CDK2 (cyclin dependent kinase 2)
- MT3 (metallothionein 3)
- FOXO1 (forkhead box O1)
- AQP1 (aquaporin 1 (Colton blood group))
- EGLN1 (egl-9 family hypoxia inducible factor 1)
- CCL19 (C-C motif chemokine ligand 19)

Link: http://amigo.geneontology.org/amigo/term/GO:0071731
